ZNF404 (zinc finger protein 404)
Homo sapiens, ChEA3 tissue library, brain

Content: genes co-expressed with the factor in samples of this tissue

Co-expressed genes (300):
RP1-27C22.1, RP11-107E21.1, ZSCAN5DP, RP13-347D8.7, ENAH, RP11-548K12.12, C6orf62, RP11-748H22.1, LDHAL6CP, MMP8, ATOSA, SNRPGP10, WTAP, RP11-386M24.1, ANKRD10, RP11-460G11.2, ADAM18, GSTP1P1, RP5-1106H14.1, ACSM2A, C2orf66, SRSF6, REV3L, RP11-564P9.1, CCND2,
CST8, RP11-355B11.1, HAT1, MIX23P3, SLC35F1, AC005077.5, APOL5, ASB4, CALM2, MCTP2, SRGAP2C, ZNF615, PRR4, HTN1, SMARCAD1, ORC4, THOC2, MARCKS, ZNF28, ITGB8, OVCH2, OR5BT1P, TMEM33, RP11-749H20.3, ETNK1,
TECRL, RP11-336N8.4, PTEN, GABPB2, MCC, RP11-122C5.2, SDCBP, GABRE, NDUFB4P2, MRPL42, HTRA4, CSNK1A1, CHD9, NBPF14, AKR1B15, STMN1, OCLN, INSL6, OPHN1, MPPED2, ZNF286A, PARP15, CFAP69, MORF4L1, PPIP5K2,
AP002962.1, SEPTIN7, CUZD1, PGGT1B, TM4SF18, TLK1, DELEC1, NFIA, CALHM4, C3orf70, SRGAP2B, BTF3L4, KLHL28, ETV5, PAPOLA, RP11-333E13.4, FAM76A, TFPI, DDX5, HTN3, PIGK, SRSF3, OSBPL9P2, PTPRZ1, EMC2,
ANKRD20A19P, SUGT1, METTL15P3, CAMK2D, ADNP, CTBP2P8, RP11-744K17.8, RP11-153M7.3, EYS, EIF4E, MIDEAS, ZPBP2, AEBP2, IGDCC4, C1orf56, MCOLN3, ABO, EPPIN, ATRX, PHIP, THUMPD1, B3GALT1, ASTN2, REXO1L1P, FAM171B,
CCDC18, TASOR, POTEC, ANGPTL1, GS1-124K5.10, DPYSL2, TIGD1, GLULP6, TCAF2, BNIP2, PON2, TOB1, PPP1R12A, NXNL2, ZNF518B, SLC22A25, DDX3Y, DCLRE1C, ARID2, CYSLTR1, VN1R82P, UBA6, ACSM6, GADL1, BCLAF1,
FRG2GP, APOL4, RP11-526A4.1, RP11-136C24.1, LINC02898, NEMF, ZNF737, EDEM3, IQCF3, ADH4, RP4-635E18.9, ZNF471, IAH1, STON2, PPIL3, FP325317.1, SHC4, SEC22B, PPP1CB, SYNE2, SAR1A, RP11-395B20.2, RPAP2, QNG1, POGLUT1,
ABCC9, XX-CR54.1, CTCFL, TCF12, DDX3X, EFCAB3, RDH16, BAZ2B, RP11-268I9.1, CREB5, MED21, LARGE2, SRD5A1, PCMTD2, AL365202.1, TCP11X3P, CWC22, SLFN12L, SMC3, CCDC14, RP11-49G2.4, NFIB, MIER1, CCDC90B, MPHOSPH9,
PDCD4, FAM110B, SRGAP2, GPR171, CDK1, CEP162, LSM12, RP1-76C18.1, ATP10B, PSPHP1, TEX35, CHP1, XRRA1, NBPF10, RSPRY1, MMADHC, DYNAP, LCLAT1, ALPK1, UGT1A7, CD302, CASP8AP2, RP11-346J10.3, FBXO42, PAFAH1B2,
XRCC4, KLF8, SFT2D2, PRKY, TMEM154, ORC3, CC2D2B, CCT6A3P, RHOJ, RP11-386I23.1, KAT6B, BNIP3L, RP11-572P18.1, POGZ, SORBS2, FAM180B, POLR2K, SLC30A2, ZC3H11D, ARRDC3, SEMA6D, ARID1B, KCNE4, ZFP3, REDIC1,
HSPE1-MOB4, ARL6IP1, RP11-16E23.4, LDHAL6EP, SOX9, WSB1, SATB1, MAPK1IP1L, RAB18, CENPC, RFTN2, ERICH6B, CCDC38, CLEC4A, ZNF480, PSMB5, NUCB2, INO80D, TPH2, ZNF253, SOX4, RCOR3, TCF4, UBR2, TMEM41B,
TAF9, CPN2, GSG1, H3-3B, LDHB, NIBAN3, FRYL, SCRG1, MMS22L, FYB2, ZNF736, CSTF1, NUDT3, PATE4, ACSM2B, FBXO11, ARHGAP15, DCAF13, CA5B, PRH1, POLK, FABP7, ZSCAN30, MORC4, SPDYE2
